Structure: nasal process
Species: Mus musculus
Database: Alliance of Genome Resources curated wild-type expression
Identifier: EMAPA:16680
Parent terms: is a facial prominence; part of nose
Child terms with annotated genes: fronto-nasal process (227); frontal process (16); latero-nasal process (111); medial-nasal process (124); nasal process ectoderm (48); nasal process mesenchyme (104); nasal process epithelium (8)
Aspect: anatomical structure

Genes expressed here (101):
- Runx1 (runt related transcription factor 1): (TS20, RNA in situ) PMID:7647375
- Bmp4 (bone morphogenetic protein 4): (TS17, RNA in situ) PMID:41253813; (TS17, RNA in situ) PMID:20845426
- Fgf8 (fibroblast growth factor 8): (TS15, RNA in situ) PMID:21070765; (TS15, RNA in situ) PMID:9651520
- Tns1 (tensin 1): (TS16, RNA in situ) PMID:9087448
- Dlx3 (distal-less homeobox 3): (TS18, RNA in situ) PMID:10625532
- Cdc42 (cell division cycle 42): (TS17, RNA in situ) PMID:24788519
- Prkd3 (protein kinase D3): (TS17, RNA in situ) PMID:16377259; (TS16, immunohistochemistry) PMID:18439271
- Ccdc88a (coiled coil domain containing 88A): (TS19, RNA in situ) PMID:15882442; (TS17, RNA in situ) PMID:15882442
- Lgr4 (leucine-rich repeat-containing G protein-coupled receptor 4): (TS17, RNA in situ) PMID:32457899
- Arnt2 (aryl hydrocarbon receptor nuclear translocator 2): (TS19, RNA in situ) PMID:12502753
- Cdkn1c (cyclin dependent kinase inhibitor 1C): (TS19, knock-in reporter) PMID:28196404; (TS17, knock-in reporter) PMID:28196404; 2 more
- Shh (sonic hedgehog signaling molecule): (TS15, RNA in situ) PMID:11641221
- Dnm3os (dynamin 3, opposite strand): (TS19, RNA in situ) PMID:15885504; (TS17, RNA in situ) PMID:15885504; 2 more
- Trp53 (transformation related protein 53): (TS17, RNA in situ) PMID:24788519
- Crabp1 (cellular retinoic acid binding protein I): (TS17, immunohistochemistry) PMID:8090764
- Hey1 (hairy/enhancer-of-split related with YRPW motif 1): (TS17, RNA in situ) PMID:10588864
- Dlx5 (distal-less homeobox 5): (TS17, RNA in situ) PMID:18572160
- Rsrc1 (arginine/serine-rich coiled-coil 1): (TS19, RT-PCR) PMID:39389973
- Wnt9b (WNT family member 9B): (TS17, RNA in situ) PMID:26661618; (TS15, RNA in situ) PMID:26661618
- Boc (BOC cell adhesion associated, oncogene regulated): (TS17, RNA in situ) PMID:11891987
- Wnt3 (WNT family member 3): (TS19, RNA in situ) PMID:18364260; (TS17, RNA in situ) PMID:26661618; 1 more
- Mir381 (microRNA 381): (TS17, RT-PCR) PMID:41827886; (TS20, RT-PCR) PMID:41827886; 1 more
- Id1 (inhibitor of DNA binding 1, HLH protein): (TS19, RNA in situ) PMID:8989524; (TS19, RNA in situ) PMID:8922523; 1 more
- Robo1 (roundabout guidance receptor 1): (TS17, RNA in situ) PMID:10433822
- Ptn (pleiotrophin): (TS20, RNA in situ) PMID:19833155
- Sox8 (SRY (sex determining region Y)-box 8): (TS15, knock-in reporter) PMID:11564878; (TS15, RNA in situ) PMID:10684944
- Mir124a-1 (microRNA 124a-1): (TS17, RT-PCR) PMID:41827886; (TS20, RT-PCR) PMID:41827886; 1 more
- Mir205hg (Mir205 host gene): (TS17, RNA in situ) PMID:30982661; (TS19, RNA in situ) PMID:30982661; 1 more
- Ackr3 (atypical chemokine receptor 3): (TS17, RNA in situ) PMID:21246655
- Pax9 (paired box 9): (TS17, RNA in situ) PMID:7649395; (TS17, RNA in situ) PMID:11641221
- Ybx1 (Y box protein 1): (TS17, RNA in situ) PMID:24788519
- Gna13 (guanine nucleotide binding protein, alpha 13): (TS17, RNA in situ) PMID:18924241
- Kctd11 (potassium channel tetramerisation domain containing 11): (TS17, RNA in situ) PMID:12186855
- Dgcr6 (DiGeorge syndrome critical region gene 6): (TS19, RNA in situ) PMID:9605865
- Lrrk2 (leucine-rich repeat kinase 2): (TS17, RNA in situ) PMID:20403420
- Gli3 (GLI-Kruppel family member GLI3): (TS17, RNA in situ) PMID:12435361
- Dll3 (delta like canonical Notch ligand 3): (TS15, RNA in situ) PMID:9272948
- Ror2 (receptor tyrosine kinase-like orphan receptor 2): (TS15, RNA in situ) PMID:11429290
- Fscn1 (fascin actin-bundling protein 1): (TS20, RNA in situ) PMID:15465486; (TS15, RNA in situ) PMID:15465486; 1 more
- Wnt6 (WNT family member 6): (TS17, RNA in situ) PMID:26661618; (TS15, RNA in situ) PMID:26661618
- Col2a1 (collagen, type II, alpha 1): (TS20, RNA in situ) PMID:12381733
- Armh4 (armadillo-like helical domain containing 4): (TS20, RNA in situ) PMID:31655130
- Cyp26b1 (cytochrome P450, family 26, subfamily b, polypeptide 1): (TS19, RNA in situ) PMID:11520679; (TS20, RNA in situ) PMID:11744378
- Prkd1 (protein kinase D1): (TS17, RNA in situ) PMID:16377259
- Rspo2 (R-spondin 2): (TS17, RNA in situ) PMID:32457899
- Med15 (mediator complex subunit 15): (TS17, RNA in situ) PMID:11414760
- Sned1 (sushi, nidogen and EGF-like domains 1): (TS19, knock-in reporter) PMID:33012048
- Kif13a (kinesin family member 13A): (TS19, RNA in situ) PMID:11374900
- Lef1 (lymphoid enhancer binding factor 1): (TS20, RNA in situ) PMID:7958926
- Bmpr1b (bone morphogenetic protein receptor, type 1B): (TS15, RNA in situ) PMID:7750489
- Memo1 (mediator of cell motility 1): (TS20, RNA in situ) PMID:26746790
- Lgr6 (leucine-rich repeat-containing G protein-coupled receptor 6): (TS17, RNA in situ) PMID:32457899
- Glis1 (GLIS family zinc finger 1): (TS19, RNA in situ) PMID:12042312
- Bmper (BMP-binding endothelial regulator): (TS17, RNA in situ) PMID:14516682
- Abcg1 (ATP binding cassette subfamily G member 1): (TS19, RNA in situ) PMID:15319426
- Lpar1 (lysophosphatidic acid receptor 1): (TS19, RNA in situ) PMID:18924241
- Penk (preproenkephalin): (TS19, RNA in situ) PMID:29122676
- Igsf9 (immunoglobulin superfamily, member 9): (TS17, RNA in situ) PMID:11991715
- Grb10 (growth factor receptor bound protein 10): (TS17, RNA in situ) PMID:24788519
- Wnt5a (WNT family member 5A): (TS15, RNA in situ) PMID:26661618; (TS17, RNA in situ) PMID:26661618
- Tcf7 (transcription factor 7, T cell specific): (TS17, RNA in situ) PMID:8223271
- Foxo1 (forkhead box O1): (TS17, knock-in reporter) PMID:21397048; (TS19, knock-in reporter) PMID:21397048
- Tgif1 (TGFB-induced factor homeobox 1): (TS20, RNA in situ) PMID:8901052
- Ywhaz (tyrosine 3-monooxygenase/tryptophan 5-monooxygenase activation protein, zeta polypeptide): (TS17, RNA in situ) PMID:24788519
- Lgr5 (leucine rich repeat containing G protein coupled receptor 5): (TS17, RNA in situ) PMID:32457899
- Ndrg1 (N-myc downstream regulated gene 1): (TS17, RNA in situ) PMID:24788519
- Gata2 (GATA binding protein 2): (TS15, RNA in situ) PMID:29197504
- Ano1 (anoctamin 1, calcium activated chloride channel): (TS17, RNA in situ) PMID:19059364
- Mir129 (microRNA 129): (TS19, RT-PCR) PMID:41827886; (TS20, RT-PCR) PMID:41827886; 1 more
- Sall4 (spalt like transcription factor 4): (TS15, RNA in situ) PMID:30401915
- Msx1 (msh homeobox 1): (TS17, RNA in situ) PMID:18572160; (TS15, RNA in situ) PMID:20845426
- Tbx22 (T-box 22): (TS19, RNA in situ) PMID:12666195
- Tfap2a (transcription factor AP-2, alpha): (TS20, RNA in situ) PMID:19685247
- Mir124a-3 (microRNA 124a-3): (TS17, RT-PCR) PMID:41827886; (TS19, RT-PCR) PMID:41827886; 1 more
- Tead3 (TEA domain family member 3): (TS19, RNA in situ) PMID:9502435
- Mir124a-2 (microRNA 124a-2): (TS19, RT-PCR) PMID:41827886; (TS20, RT-PCR) PMID:41827886; 1 more
- Tcof1 (treacle ribosome biogenesis factor 1): (TS17, RNA in situ) PMID:24788519
- Phf6 (PHD finger protein 6): (TS20, immunohistochemistry) PMID:17698420
- Pax3 (paired box 3): (TS19, RNA in situ) PMID:2022185
- Runx3 (runt related transcription factor 3): (TS17, RNA in situ) PMID:11969258
- Enpp2 (ectonucleotide pyrophosphatase/phosphodiesterase 2): (TS20, RNA in situ) PMID:10473125; (TS15, RNA in situ) PMID:17366625; 3 more
- Cct2 (chaperonin containing TCP1 subunit 2): (TS17, RNA in situ) PMID:24788519
- Mir136 (microRNA 136): (TS17, RT-PCR) PMID:41827886; (TS19, RT-PCR) PMID:41827886; 1 more
- Wls (wntless WNT ligand secretion mediator): (TS17, RNA in situ) PMID:26661618; (TS15, RNA in situ) PMID:26661618
- Pimreg (PICALM interacting mitotic regulator): (TS17, RNA in situ) PMID:19383357
- Rai1 (retinoic acid induced 1): (TS17, knock-in reporter) PMID:15746153
- Vegfd (vascular endothelial growth factor D): (TS17, RNA in situ) PMID:12559492; (TS19, RNA in situ) PMID:12559492
- Emid1 (EMI domain containing 1): (TS17, RNA in situ) PMID:10322635
- Tfg (Trk-fused gene): (TS18, RNA in situ) PMID:10092511
- Prelid2 (PRELI domain containing 2): (TS15, RNA in situ) PMID:19847657; (TS17, RNA in situ) PMID:19847657
- Sox9 (SRY (sex determining region Y)-box 9): (TS20, RNA in situ) PMID:12381733
- Limk1 (LIM domain kinase 1): (TS15, RNA in situ) PMID:8541208
- Id3 (inhibitor of DNA binding 3): (TS17, RNA in situ) PMID:8989524; (TS19, RNA in situ) PMID:8989524; 1 more
- Id2 (inhibitor of DNA binding 2): (TS17, RNA in situ) PMID:8989524; (TS19, RNA in situ) PMID:8989524; 1 more
- Shox2 (SHOX homeobox 2): (TS20, RNA in situ) PMID:9466998; (TS19, RNA in situ) PMID:39389973; 7 more
- Msx2 (msh homeobox 2): (TS19, RNA in situ) PMID:9207129
- Ror1 (receptor tyrosine kinase-like orphan receptor 1): (TS15, RNA in situ) PMID:11429290
- Arnt (aryl hydrocarbon receptor nuclear translocator): (TS19, RNA in situ) PMID:12502753
- Wdr62 (WD repeat domain 62): (TS17, RNA in situ) PMID:20729831
- Dixdc1 (DIX domain containing 1): (TS20, RNA in situ) PMID:16378754; (TS19, RNA in situ) PMID:16378754
- Maf (MAF bZIP transcription factor): (TS20, RNA in situ) PMID:12381733

Further genes annotated to more specific terms (294):
Or2t26, Vps36, Smoc1, Comt, Chmp2b, Klf4, Six2, Vim, Ranbp1, Dpp6, Ptch1, Piga, Notch1, Cdon, Mir376c, Barx1, Six1, Foxe1, Osr2, Vax1, Map1b, Or8b4, Septin5, Irf6, Or1ab2,
Nsun3, Sostdc1, Pgap2, Or10j5, Or10ad1b, Mir27a, Fgf3, Fzd3, Scube3, Rxrg, Epha2, Cdh1, Arhgap29, Exoc1, Jag2, Chmp2a, Msn, Pitrm1, Notch2, Postn, Abi2, Tbx15, Fzd7, Fzd10, Fgfr2,
Nsun6, Psmc2, Fzd8, Pdcd6ip, Mgp, Or2c1, Pantr1, Frem2, Mapk3, Set, Or5d44, Zdhhc8, Snf8, Foxd1, Shroom3, Wnt5b, Fam162b, Dgcr8, Spry2, Pdgfra, Eya2, Wnt11, Hes6, Alkbh1, Vps26b,
Fzd4, Chmp6, Mid1, Etv4, Foxf2, Frzb, Or4c3d, Nsun5, Fgf9, Slit3, Nr2f1, Fzd1, Dusp6, Satb2, Tead2, Pdgfc, Hira, Twist1, Esrp2, Trim29, Prrx1, Dlx2, Trp53inp2, Chmp4b, Cyp26a1,
Leo1, Akr1a1, Tfap2c, Casz1, Cd44, Slk, Barx2, Vps25, Carm1, Cdca4, Pclaf, Rdh10, Tcf7l1, Mir7116, Gtf2ird1, Tmem26, Ist1, Ndufb11, Flnb, Mir320, Or7a40, Vps4a, Htr2a, Vta1, Ybx3,
Rbp1, Dmxl1, Mmrn1, Hey2, Dync1i2, Or6c75, Pdgfrb, Zbtb16, Capn6, Epha7, Gpx4, Frem1, Moxd1, Flrt3, Vps37a, Or7d9, Cenpu, Ube3b, Tes, Stra6, Zfhx3, Slc2a4, Ube2e1, Prrx2, Sfrp1,
Nsun2, Pitx2, Tbx1, Alx4, Or7g35, Ctnnb1, Lhx2, Or6b9, Pbx3, Rdx, Mapk1, Eya4, AI606473, Sp7, Fgfr1, Or10a4, Rspo3, Chmp7, Zmiz1, Wnt4, Kat6b, Irx5, Mrpl40, Bmp2, Sfrp2,
Tgfb1, Nsun7, Fgf18, Notch4, Mustn1, Elk3, Spred2, Dkk3, Lamp1, Wnt7a, Hes5, P3h3, Arvcf, E2f6, Tfap2b, Or5ar1, Dkk1, Elavl4, Gnb1l, Scx, Mkx, Pax7, Or6c66b, Nsun4, Nrdc,
Wnt7b, Fras1, Ncam1, Tgfbi, Epha3, Sall1, Htr2b, Runx2, Ngfr, Mir666, Crispld1, Esrp1, Spry4, Tgfb2, Mpzl2, Egfr, Gata6, Or2b4, Eya1, Rara, Ezr, Dgcr2, Igfbp5, Cxcr4, Kdr,
Syne2, Rarb, Alx3, Notch3, Ran, Sox10, Ptprz1, Slit2, Or10u3, Rarg, Dach1, Rapgef5, Flrt2, Jag1, Fgf10, Eps8, Lmo4, Crabp2, Trmt2a, Bambi, Epcam, Mir6951, Gsc, Ppm1g, Pou3f3,
Mid2, Srf, Il11ra2, Hmga2, Irx3, Igf1, Sp8, Wfdc1, Cct3, Mir128-2, Alx1, Gli1, Fgf17, Epha4, Hes1, Wnt10b, Tll1, Krt36, Gata3, Prdm16, Gja1, Spry1, Atf1, Ctnnal1, Casp3,
Wnt1, Or4e5, Ess2, Daam2, Axin2, Ccng1, Lpar3, Mki67, Specc1l, Mir214, Nr2f2, Mir383, Mtdh, Ufd1, Lingo2, Tcf7l2, Brwd1, Erbb4, Hgs
